Organism: Homo sapiens
Source: Harmonizome
Gene-disease associations sourced from curated repositories, GWAS catalogues, animal models and the scientific literature

FOXF1 (Congenital Absence Of Bladder)
IRF6 (Fibrous Syngnathia; Complete or nearly complete soft tissue fusion of the alveolar ridges. (Human Phenotype Ontology, HP_0009754))
DONSON (Femoral Hypoplasia - Unusual Facies Syndrome)
FGFR3, KRT20, TP53BP1 (Bladder Papilloma)
TBX18, XPR1 (Pacing-Induced Cardiomyopathy)
ADA, CAD, DHODH, LPIN2, RPS19, UMPS (Congenital Hypoplastic Anemia)
ADA, PNP, RAG1, TAT (Purine-Nucleoside Phosphorylase Deficiency)
CDX2, MUC1, MUC4, PTGS2, TP53 (Bile Reflux)
FOXL2 (Congenital Anomaly Of Eyelid)
EYA1, IGF2, PTGDS, SLC26A4 (Preauricular Fistulae, Congenital)
HPGD (Metaplastic Gastritis)
FIG4, PLP1 (Segmental Demyelination)
ARID1B (Congenital Talipes Calcaneovalgus)
ABCC6, COL1A1, FOXC1, PAK3 (Descending Perineum Syndrome)
ELP4, IL1B, RERE, TNF (Intracranial Arachnoid Cysts)
BRCA1, BRCA2, NBN, RAD51C, RAD51D (Breast-Ovarian Cancer)
CD6, CDK4, DES, HMGA2, HOXA13, MDM2 (Intravenous Leiomyomatosis)
ATP1A2, ATP1A3 (Alternating Hemiplegia Of Childhood 1)
FLNB, MED12, NIPBL, TFAP2A (Malrotation Of Colon; An anatomical anomaly that results from an abnormal rotation of the gut as it returns to the abdominal cavity during embryogenesis. (Human Phenotype Ontology, HP_0004785))
ABCB1, TBC1D9 (Neurothekeoma)
SOX3 (Panhypopituitarism - X-Linked)
ALDH18A1, AUTS2 (Congenital Flat Foot)
CTSC, IL17RA, PSEN1, PSENEN (Chronic Furunculosis; A furuncle (boil) is a skin infection involving an entire hair follicle and nearby skin tissue. Chronic furunculosis refers to recurrent episodes of furuncles, often caused by recurrent staphylococcus infection. (Human Phenotype Ontology, HP_0011132))
F2, MTHFR (Petrous Sinus Thrombophlebitis)
AIP (Neuronal Choristoma)
FGFR3 (Crouzon Syndrome With Acanthosis Nigricans (Disorder))
CLDN1, CLDN10 (Lung Adenocarcinoma In Situ)
GJA1 (Transient Neonatal Hypothyroidism)
FGF7 (Acute Esophagitis)
CLCF1, CNTF, CRLF1, KLHL7, RAD9A (Cold-Induced Sweating Syndrome; An autosomal dominant disease characterized by problems with regulating body temperature and other abnormalities affecting many parts of the body; caused_by mutations in the CRLF1 gene. (Human Disease Ontology, DOID_0060294))

Collection: DisGeNET Gene-Disease Associations
